Organism: Homo sapiens
Source: miEAA, NPInter mature

microRNAs (28):
- hsa-miR-3145-3p
- hsa-miR-627-5p
- hsa-miR-34b-3p
- hsa-miR-335-3p
- hsa-miR-3151-5p
- hsa-miR-147a
- hsa-miR-380-3p
- hsa-miR-548g-3p
- hsa-miR-548a-3p
- hsa-miR-2053
- hsa-miR-563
- hsa-miR-1279
- hsa-miR-449c-3p
- hsa-miR-513a-3p
- hsa-miR-155-3p
- hsa-miR-330-3p
- hsa-miR-548e-3p
- hsa-miR-33a-3p
- hsa-miR-649
- hsa-miR-924
- hsa-miR-548x-3p
- hsa-miR-643
- hsa-miR-486-3p
- hsa-miR-106a-3p
- hsa-miR-548f-3p
- hsa-miR-569
- hsa-miR-579-3p
- hsa-miR-28-3p

microRNA set: TRUB1
